2-(3-amino-3-carboxypropyl)histidine synthase activity
Candidozyma auris, Gene Ontology annotations

Catalysis of the reaction S-adenosyl-L-methionine + L-histidine-[translation elongation factor 2] = S-methyl-5-thioadenosine + 2-[(3S)-3-amino-3-carboxypropyl]-L-histidine-[translation elongation factor 2].

Identifier: GO:0090560
Parent terms: is a transferase activity, transferring alkyl or aryl (other than methyl) groups
Aspect: molecular function
Evidence codes: IEA electronic annotation

Genes annotated directly (2):
- B9J08_003177: enables, IEA
- B9J08_003525: enables, IEA
